# Erg (ETS transcription factor)

Organism: Mus musculus
Source: TransmiR v3, ChIP-seq

Level 1: binding at a predicted promoter (283):
mmu-let-7b, mmu-let-7c-2, mmu-mir-101a, mmu-mir-101c, mmu-mir-103-1, mmu-mir-106b, mmu-mir-107, mmu-mir-1190, mmu-mir-1199, mmu-mir-12178, mmu-mir-12180, mmu-mir-12181, mmu-mir-12185, mmu-mir-12187, mmu-mir-12188, mmu-mir-12191, mmu-mir-12192, mmu-mir-12193, mmu-mir-12196, mmu-mir-12197, mmu-mir-12198, mmu-mir-12199, mmu-mir-12201, mmu-mir-12202, mmu-mir-12206,
mmu-mir-1231, mmu-mir-124-3, mmu-mir-126a, mmu-mir-128-1, mmu-mir-128-2, mmu-mir-129-1, mmu-mir-129-2, mmu-mir-1291, mmu-mir-129b, mmu-mir-130a, mmu-mir-130b, mmu-mir-130c, mmu-mir-132, mmu-mir-133a-1, mmu-mir-135a-1, mmu-mir-138-2, mmu-mir-142b, mmu-mir-146b, mmu-mir-148b, mmu-mir-151, mmu-mir-153, mmu-mir-17, mmu-mir-181c, mmu-mir-181d, mmu-mir-182,
mmu-mir-183, mmu-mir-187, mmu-mir-1893, mmu-mir-18a, mmu-mir-1901, mmu-mir-1902, mmu-mir-1903, mmu-mir-1905, mmu-mir-1907, mmu-mir-1931, mmu-mir-1932, mmu-mir-1936, mmu-mir-193a, mmu-mir-1941, mmu-mir-1942, mmu-mir-1945, mmu-mir-1946b, mmu-mir-195a, mmu-mir-1960, mmu-mir-1962, mmu-mir-1970b, mmu-mir-1970c, mmu-mir-1982, mmu-mir-19a, mmu-mir-19b-1,
mmu-mir-1a-2, mmu-mir-202, mmu-mir-204, mmu-mir-208a, mmu-mir-20a, mmu-mir-212, mmu-mir-218-2, mmu-mir-219a-1, mmu-mir-21c, mmu-mir-22, mmu-mir-23a, mmu-mir-23b, mmu-mir-24-1, mmu-mir-24-2, mmu-mir-25, mmu-mir-27a, mmu-mir-27b, mmu-mir-2861, mmu-mir-28a, mmu-mir-290b, mmu-mir-292b, mmu-mir-301a, mmu-mir-301b, mmu-mir-3058, mmu-mir-3062,
mmu-mir-3065, mmu-mir-3074-1, mmu-mir-3074-2, mmu-mir-3080, mmu-mir-3083b, mmu-mir-3086, mmu-mir-3087, mmu-mir-3088, mmu-mir-3089, mmu-mir-3097, mmu-mir-30c-1, mmu-mir-30e, mmu-mir-3100, mmu-mir-3110, mmu-mir-32, mmu-mir-331, mmu-mir-338, mmu-mir-342, mmu-mir-344-1, mmu-mir-344b, mmu-mir-344c, mmu-mir-344d-3, mmu-mir-344e, mmu-mir-344h-1, mmu-mir-344h-2,
mmu-mir-345, mmu-mir-3471-2, mmu-mir-3473b, mmu-mir-3474, mmu-mir-34b, mmu-mir-34c, mmu-mir-350, mmu-mir-3547, mmu-mir-378a, mmu-mir-3960, mmu-mir-3965, mmu-mir-3971, mmu-mir-466k, mmu-mir-483, mmu-mir-484, mmu-mir-496b, mmu-mir-497a, mmu-mir-497b, mmu-mir-499, mmu-mir-5046, mmu-mir-5098, mmu-mir-5104b, mmu-mir-5112, mmu-mir-5113, mmu-mir-5119,
mmu-mir-5126, mmu-mir-5128, mmu-mir-5129, mmu-mir-5130, mmu-mir-5134, mmu-mir-5135, mmu-mir-5136, mmu-mir-5615-1, mmu-mir-5615-2, mmu-mir-5616, mmu-mir-5620, mmu-mir-5621, mmu-mir-5623, mmu-mir-5627, mmu-mir-574, mmu-mir-592, mmu-mir-6236, mmu-mir-6358, mmu-mir-6361, mmu-mir-6366, mmu-mir-6367, mmu-mir-6374, mmu-mir-6376, mmu-mir-6385, mmu-mir-6386,
mmu-mir-6391, mmu-mir-6397, mmu-mir-6403, mmu-mir-6414, mmu-mir-6417, mmu-mir-6538, mmu-mir-6539, mmu-mir-6546, mmu-mir-670, mmu-mir-674, mmu-mir-680-1, mmu-mir-688, mmu-mir-6896, mmu-mir-6899, mmu-mir-6901, mmu-mir-6904, mmu-mir-6916, mmu-mir-6919, mmu-mir-6923, mmu-mir-6924, mmu-mir-6926, mmu-mir-6927, mmu-mir-6929, mmu-mir-6938, mmu-mir-6939,
mmu-mir-6940, mmu-mir-6943, mmu-mir-6945, mmu-mir-6947, mmu-mir-695, mmu-mir-6953, mmu-mir-6957, mmu-mir-6965, mmu-mir-6973a, mmu-mir-6974, mmu-mir-6981, mmu-mir-6992, mmu-mir-6995, mmu-mir-700, mmu-mir-7001, mmu-mir-7004, mmu-mir-7005, mmu-mir-7006, mmu-mir-7016, mmu-mir-702, mmu-mir-7021, mmu-mir-7031, mmu-mir-7032, mmu-mir-7040, mmu-mir-7044,
mmu-mir-7047, mmu-mir-7051, mmu-mir-7065, mmu-mir-7066, mmu-mir-7085, mmu-mir-7087, mmu-mir-709, mmu-mir-7091, mmu-mir-7094-1, mmu-mir-7094-2, mmu-mir-7118, mmu-mir-713, mmu-mir-718, mmu-mir-7212, mmu-mir-7216, mmu-mir-7226, mmu-mir-7227, mmu-mir-7233, mmu-mir-7237, mmu-mir-760, mmu-mir-762, mmu-mir-7653, mmu-mir-7657, mmu-mir-7658, mmu-mir-7666,
mmu-mir-7667, mmu-mir-7671, mmu-mir-7673, mmu-mir-7677, mmu-mir-7681, mmu-mir-7685, mmu-mir-7686, mmu-mir-7688, mmu-mir-7a-1, mmu-mir-7b, mmu-mir-8090, mmu-mir-8091, mmu-mir-8096, mmu-mir-8097, mmu-mir-8099-1, mmu-mir-8100, mmu-mir-8102, mmu-mir-8105, mmu-mir-8109, mmu-mir-8111, mmu-mir-8113, mmu-mir-8115, mmu-mir-8116, mmu-mir-8119, mmu-mir-8120,
mmu-mir-874, mmu-mir-92a-1, mmu-mir-92b, mmu-mir-93, mmu-mir-96, mmu-mir-9718, mmu-mir-9768, mmu-mir-9769

Level 2: binding at a promoter supported by high-throughput data (313):
mmu-let-7i, mmu-mir-101b, mmu-mir-103-2, mmu-mir-1191a, mmu-mir-1192, mmu-mir-1198, mmu-mir-1249, mmu-mir-139, mmu-mir-140, mmu-mir-142a, mmu-mir-146a, mmu-mir-155, mmu-mir-15a, mmu-mir-15b, mmu-mir-16-1, mmu-mir-16-2, mmu-mir-1668, mmu-mir-181a-1, mmu-mir-181b-1, mmu-mir-1839, mmu-mir-1843a, mmu-mir-1843b, mmu-mir-185, mmu-mir-186, mmu-mir-1894,
mmu-mir-1896, mmu-mir-1898, mmu-mir-191, mmu-mir-1927, mmu-mir-1929, mmu-mir-1930, mmu-mir-1933, mmu-mir-1934, mmu-mir-1938, mmu-mir-1950, mmu-mir-1951, mmu-mir-1955, mmu-mir-1956, mmu-mir-1957a, mmu-mir-1958, mmu-mir-1964, mmu-mir-1966, mmu-mir-1967, mmu-mir-1968, mmu-mir-196b, mmu-mir-1983, mmu-mir-199b, mmu-mir-1b, mmu-mir-207, mmu-mir-210,
mmu-mir-219b, mmu-mir-219c, mmu-mir-21a, mmu-mir-223, mmu-mir-26a-2, mmu-mir-26b, mmu-mir-29a, mmu-mir-29b-1, mmu-mir-29b-2, mmu-mir-29c, mmu-mir-3057, mmu-mir-3061, mmu-mir-3064, mmu-mir-3066, mmu-mir-3068, mmu-mir-3069, mmu-mir-3075, mmu-mir-3076, mmu-mir-3077, mmu-mir-3082, mmu-mir-3084-1, mmu-mir-3084-2, mmu-mir-3091, mmu-mir-3092, mmu-mir-3094,
mmu-mir-3098, mmu-mir-30d, mmu-mir-3101, mmu-mir-3103, mmu-mir-3112, mmu-mir-3154, mmu-mir-320, mmu-mir-322, mmu-mir-326, mmu-mir-33, mmu-mir-330, mmu-mir-343, mmu-mir-3473a, mmu-mir-3473d, mmu-mir-3473e, mmu-mir-3473f, mmu-mir-3473g, mmu-mir-351, mmu-mir-3569, mmu-mir-3572, mmu-mir-361, mmu-mir-3620, mmu-mir-423, mmu-mir-425, mmu-mir-450a-1,
mmu-mir-450a-2, mmu-mir-450b, mmu-mir-466q, mmu-mir-491, mmu-mir-503, mmu-mir-5100, mmu-mir-5103, mmu-mir-5106, mmu-mir-5114, mmu-mir-5116, mmu-mir-5121, mmu-mir-5122, mmu-mir-5123, mmu-mir-5124a, mmu-mir-5125, mmu-mir-5131, mmu-mir-5132, mmu-mir-542, mmu-mir-546, mmu-mir-5618, mmu-mir-5619, mmu-mir-5622, mmu-mir-5625, mmu-mir-5710, mmu-mir-6238,
mmu-mir-6345, mmu-mir-6359, mmu-mir-6371, mmu-mir-6387, mmu-mir-6399, mmu-mir-6400, mmu-mir-6407, mmu-mir-6418, mmu-mir-6516, mmu-mir-652, mmu-mir-6537, mmu-mir-6541, mmu-mir-664, mmu-mir-671, mmu-mir-6769b, mmu-mir-678, mmu-mir-686, mmu-mir-687, mmu-mir-6897, mmu-mir-6898, mmu-mir-6900, mmu-mir-6902, mmu-mir-6903, mmu-mir-6905, mmu-mir-6907,
mmu-mir-6908, mmu-mir-6910, mmu-mir-6911, mmu-mir-6912, mmu-mir-6913, mmu-mir-6914, mmu-mir-6915, mmu-mir-692-1, mmu-mir-6920, mmu-mir-6921, mmu-mir-6922, mmu-mir-6928, mmu-mir-693, mmu-mir-6930, mmu-mir-6931, mmu-mir-6932, mmu-mir-6933, mmu-mir-6935, mmu-mir-6936, mmu-mir-694, mmu-mir-6942, mmu-mir-6946, mmu-mir-6948, mmu-mir-6949, mmu-mir-6951,
mmu-mir-6952, mmu-mir-6954, mmu-mir-6955, mmu-mir-6956, mmu-mir-6958, mmu-mir-6960, mmu-mir-6961, mmu-mir-6963, mmu-mir-6964, mmu-mir-6966, mmu-mir-6967-1, mmu-mir-6967-2, mmu-mir-6968, mmu-mir-697, mmu-mir-6970, mmu-mir-6971, mmu-mir-6975, mmu-mir-6976, mmu-mir-6977, mmu-mir-6978, mmu-mir-6979, mmu-mir-698, mmu-mir-6980, mmu-mir-6984, mmu-mir-6986,
mmu-mir-6987, mmu-mir-6988, mmu-mir-6989, mmu-mir-6990, mmu-mir-6994, mmu-mir-6997, mmu-mir-6998, mmu-mir-6999, mmu-mir-7002, mmu-mir-7007, mmu-mir-7008, mmu-mir-7009, mmu-mir-701, mmu-mir-7011, mmu-mir-7012, mmu-mir-7013, mmu-mir-7014, mmu-mir-7015, mmu-mir-7017, mmu-mir-7019, mmu-mir-7022, mmu-mir-7023, mmu-mir-7024, mmu-mir-7026, mmu-mir-7027,
mmu-mir-7028, mmu-mir-7029, mmu-mir-7030, mmu-mir-7033, mmu-mir-7034, mmu-mir-7036a, mmu-mir-7036b, mmu-mir-7037, mmu-mir-7038, mmu-mir-7039, mmu-mir-704, mmu-mir-7042, mmu-mir-7046, mmu-mir-7049, mmu-mir-7050, mmu-mir-7052, mmu-mir-7053, mmu-mir-7054, mmu-mir-7057, mmu-mir-7058, mmu-mir-7059, mmu-mir-706, mmu-mir-7060, mmu-mir-7061, mmu-mir-7063,
mmu-mir-7064, mmu-mir-7067, mmu-mir-7068, mmu-mir-7069, mmu-mir-707, mmu-mir-7070, mmu-mir-7073, mmu-mir-7074, mmu-mir-7075, mmu-mir-7077, mmu-mir-7078, mmu-mir-7079, mmu-mir-7081, mmu-mir-7082, mmu-mir-7084, mmu-mir-7088, mmu-mir-7089, mmu-mir-7090, mmu-mir-7115, mmu-mir-7116, mmu-mir-7117, mmu-mir-719, mmu-mir-721, mmu-mir-7219, mmu-mir-7235,
mmu-mir-761, mmu-mir-7646, mmu-mir-7647, mmu-mir-7648, mmu-mir-7650, mmu-mir-7651, mmu-mir-7652, mmu-mir-7655, mmu-mir-7656, mmu-mir-7659, mmu-mir-7661, mmu-mir-7663, mmu-mir-7665, mmu-mir-7668, mmu-mir-7669, mmu-mir-7670, mmu-mir-7672, mmu-mir-7674, mmu-mir-7675, mmu-mir-7676-1, mmu-mir-7676-2, mmu-mir-7678, mmu-mir-7682, mmu-mir-7687, mmu-mir-8092,
mmu-mir-8093, mmu-mir-8094, mmu-mir-8098, mmu-mir-8101, mmu-mir-8103, mmu-mir-8104, mmu-mir-8106, mmu-mir-8107, mmu-mir-8108, mmu-mir-8112, mmu-mir-8118, mmu-mir-872, mmu-mir-877
